# LINCS L1000 Kinase Perturbations

Organism: Homo sapiens
Source: Enrichr library Enrichr Libraries Most Popular Genes
Set type: genes that appear most often in gene set libraries or data types
Resource: http://amp.pharm.mssm.edu/Enrichr

Up-regulated or higher (100):
ADRA1A ASMTL-AS1 ATP2B3 AVPR1A BTRC C5AR2 CACNA1G CCDC40 CCT8L2 CFAP46 CFAP74 CHRNB4 CNOT4 DDR1-DT DRD3 EDA FAM182B FBXW10B FCGR1A FLJ11292 FLJ20712 FOXD3 FSCN2 GPR135 GPR75
GPX5 H4C7 HCRTR1 HES2 HS3ST3B1 IFNA6 JAK3 KIAA1654 KIF25-AS1 KLF17P1 KLHL35 KRT19P2 L3MBTL1 LCOR LOC100130331 LOC100130741 LPAL2 LY6G6E MAP2K5 MAPK4 MAU2 MC3R MCF2 MIP MTNR1A
MUSK MYO7B NEU2 NEUROG3 NOX3 NPHP1 NR5A1 OR2J2 OR7C1 PCDH11X PCDHGA11 PDX1 PKD2L2 PLA2R1 PPARA PSG11 PVT1 RBMXL2 RFX1 RGS12 RPL7 RXFP3 SARDH SCAND2P SIGLEC8
SLC25A30 SLC2A4 SLC4A5 SMIM2 SYT12 TACR1 TAS2R14 TBX1 TPT1 TTLL5 URB1 VENTXP1 VPS53 WRNIP1 WSCD2 XYLB ZC3H7B ZIC4 ZNF205-AS1 ZNF221 ZNF224 ZNF287 ZNF460 ZNF471 ZNF79

Down-regulated or lower (100):
- ADAM20 (ADAM metallopeptidase domain 20)
- AMELY (amelogenin Y-linked)
- BIRC5 (baculoviral IAP repeat containing 5)
- BUB1 (BUB1 mitotic checkpoint serine/threonine kinase)
- C13ORF41
- CDC25C (cell division cycle 25C)
- CENPO (centromere protein O)
- CHRNE (cholinergic receptor nicotinic epsilon subunit)
- CNGB3 (cyclic nucleotide gated channel subunit beta 3)
- CRYGC (crystallin gamma C)
- CYLC1 (cylicin 1)
- DDX28 (DEAD-box helicase 28)
- DNM1 (dynamin 1)
- E2F1 (E2F transcription factor 1)
- EEF1A1 (eukaryotic translation elongation factor 1 alpha 1)
- EXOG (exo/endonuclease G)
- EXOSC2 (exosome component 2)
- FAM66D (family with sequence similarity 66 member D)
- FGF23 (fibroblast growth factor 23)
- FOXE3 (forkhead box E3)
- GABRG3 (gamma-aminobutyric acid type A receptor subunit gamma3)
- GDF15 (growth differentiation factor 15)
- GIPR (gastric inhibitory polypeptide receptor)
- GPATCH4 (G-patch domain containing 4 (gene/pseudogene))
- GUCA1B (guanylate cyclase activator 1B)
- HS3ST3B1 (heparan sulfate-glucosamine 3-sulfotransferase 3B1)
- HTR1D (5-hydroxytryptamine receptor 1D)
- HTR6 (5-hydroxytryptamine receptor 6)
- ICMT (isoprenylcysteine carboxyl methyltransferase)
- IGHG1 (immunoglobulin heavy constant gamma 1 (G1m marker))
- JAK3 (Janus kinase 3)
- JPT2 (Jupiter microtubule associated homolog 2)
- KDM4D (lysine demethylase 4D)
- KIR3DX1 (killer cell immunoglobulin like receptor, three Ig domains X1 (pseudogene))
- KRT35 (keratin 35)
- KRT37 (keratin 37)
- KRTAP5-9 (keratin associated protein 5-9)
- KSR1 (kinase suppressor of ras 1)
- LIMK1 (LIM domain kinase 1)
- MTHFR (methylenetetrahydrofolate reductase)
- MTMR8 (myotubularin related protein 8)
- MTNR1B (melatonin receptor 1B)
- NAGLU (N-acetyl-alpha-glucosaminidase)
- NCAPH2 (non-SMC condensin II complex subunit H2)
- NDUFAF5 (NADH:ubiquinone oxidoreductase complex assembly factor 5)
- NECTIN1 (nectin cell adhesion molecule 1)
- NIN (ninein)
- NRF1 (nuclear respiratory factor 1)
- NUDT7 (nudix hydrolase 7)
- NUP188 (nucleoporin 188)
- NUP85 (nucleoporin 85)
- OPRM1 (opioid receptor mu 1)
- OR10C1 (olfactory receptor family 10 subfamily C member 1)
- OR12D2 (olfactory receptor family 12 subfamily D member 2)
- OR5I1 (olfactory receptor family 5 subfamily I member 1)
- OTUD7B (OTU deubiquitinase 7B)
- PBOV1 (prostate and breast cancer overexpressed 1)
- PCNA (proliferating cell nuclear antigen)
- PLK4 (polo like kinase 4)
- POU6F1 (POU class 6 homeobox 1)
- PPIA (peptidylprolyl isomerase A)
- PPP2R5A (protein phosphatase 2 regulatory subunit B'alpha)
- RAD51 (RAD51 recombinase)
- RECQL5 (RecQ like helicase 5)
- RPL23A (ribosomal protein L23a)
- RPL27 (ribosomal protein L27)
- RPL30 (ribosomal protein L30)
- RPL32 (ribosomal protein L32)
- RPL41 (ribosomal protein L41)
- RPL7A (ribosomal protein L7a)
- RPL9 (ribosomal protein L9)
- RPLP0 (ribosomal protein lateral stalk subunit P0)
- RPLP1 (ribosomal protein lateral stalk subunit P1)
- RPN1 (ribophorin I)
- RPS10 (ribosomal protein S10)
- RPS12 (ribosomal protein S12)
- RPS13 (ribosomal protein S13)
- RPS15A (ribosomal protein S15a)
- RPS18 (ribosomal protein S18)
- RPS23 (ribosomal protein S23)
- RPS24 (ribosomal protein S24)
- RPS27 (ribosomal protein S27)
- RPS29 (ribosomal protein S29)
- RPS3A (ribosomal protein S3A)
- RPS4X (ribosomal protein S4 X-linked)
- RPS6 (ribosomal protein S6)
- RPSA (ribosomal protein SA)
- RUNX2 (RUNX family transcription factor 2)
- SCAND2P (SCAN domain containing 2 pseudogene)
- SDHB (succinate dehydrogenase complex iron sulfur subunit B)
- SNTB2 (syntrophin beta 2)
- TBL1Y (transducin beta like 1 Y-linked)
- TIMELESS (timeless circadian regulator)
- TMCO1 (transmembrane and coiled-coil domains 1)
- TOP3A (DNA topoisomerase III alpha)
- TRAIP (TRAF interacting protein)
- UCP3 (uncoupling protein 3)
- WNT8B (Wnt family member 8B)
- ZIC4 (Zic family zinc finger 4)
- ZNF174 (zinc finger protein 174)
